Organism: Homo sapiens
Source: Harmonizome dataset GO Molecular Function Annotations 2023
Set type: molecular function
Association: gene-molecular function associations from curated gene annotations
Measurement: association by literature curation

Genes (42):
- KDM5B (lysine demethylase 5B)
- KDM6A (lysine demethylase 6A)
- KDM3A (lysine demethylase 3A)
- RIOX1 (ribosomal oxygenase 1)
- ALKBH3 (alkB homolog 3, alpha-ketoglutarate dependent dioxygenase)
- ALKBH5 (alkB homolog 5, RNA demethylase)
- HSPBAP1 (HSPB1 associated protein 1)
- KDM4D (lysine demethylase 4D)
- ALKBH1 (alkB homolog 1, histone H2A dioxygenase)
- BBOX1 (gamma-butyrobetaine hydroxylase 1)
- PHYHD1 (phytanoyl-CoA dioxygenase domain containing 1)
- JMJD4 (jumonji domain containing 4)
- FTO (FTO alpha-ketoglutarate dependent dioxygenase)
- PHF1 (PHD finger protein 1)
- KDM4E (lysine demethylase 4E)
- JMJD7 (jumonji domain containing 7)
- ALKBH2 (alkB homolog 2, alpha-ketoglutarate dependent dioxygenase)
- KDM6B (lysine demethylase 6B)
- P4HTM (prolyl 4-hydroxylase, transmembrane)
- TMLHE (trimethyllysine hydroxylase, epsilon)
- RIOX2 (ribosomal oxygenase 2)
- JARID2 (jumonji and AT-rich interaction domain containing 2)
- EGLN3 (egl-9 family hypoxia inducible factor 3)
- ALKBH4 (alkB homolog 4, lysine demethylase)
- KDM4B (lysine demethylase 4B)
- TET3 (tet methylcytosine dioxygenase 3)
- KDM5A (lysine demethylase 5A)
- UTY (ubiquitously transcribed tetratricopeptide repeat containing, Y-linked)
- PHYH (phytanoyl-CoA 2-hydroxylase)
- KDM2A (lysine demethylase 2A)
- KDM8 (lysine demethylase 8 (putative))
- EGLN2 (egl-9 family hypoxia inducible factor 2)
- TET1 (tet methylcytosine dioxygenase 1)
- KDM2B (lysine demethylase 2B)
- JMJD6 (jumonji domain containing 6, arginine demethylase and lysine hydroxylase)
- TYW5 (tRNA-yW synthesizing protein 5)
- KDM4C (lysine demethylase 4C)
- TET2 (tet methylcytosine dioxygenase 2)
- EGLN1 (egl-9 family hypoxia inducible factor 1)
- KDM7A (lysine demethylase 7A)
- KDM4A (lysine demethylase 4A)
- PHF8 (PHD finger protein 8)

Gene list: 2-oxoglutarate-dependent dioxygenase activity
Catalysis of the reaction: A + 2-oxoglutarate + O2 = B + succinate + CO2. This is an oxidation-reduction (redox) reaction in which hydrogen or electrons are transferred from 2-oxoglutarate and one other donor, and one atom of oxygen is incorporated into each donor. (Gene Ontology, GO_0016706)
Link: http://amigo.geneontology.org/amigo/term/GO:0016706
